Organism: Mus musculus
Source: MSigDB 2026.2.Mm, GO biological process

Members (65):
Cenps, Polq, Pold1, Khdc3, Asf1a, Rnaseh2a, Blm, Dna2, Mus81, Atm, Rtel1, Polg, Brca2, Brca1, Gen1, Bard1, Atrx, Timeless, Mms22l, Atr, Wrn, Primpol, Rad50, Parp1, Samhd1,
Cdk9, Setmar, Exo1, Rnf126, Fbh1, Eme1, Zranb3, Mre11a, Dynll1, Cdk1, Ddx11, Pcna, Bod1l, Carm1, Rad51, Pole, Nucks1, Donson, Ooep, Tipin, Rfwd3, Recql, Kmt5a, Cenpx, Fancm,
Traip, Mcm9, Fam111a, Nbn, Exd2, Rad51c, Prkdc, Rbbp8, Eme2, Tonsl, Etaa1, Smarcal1, Zfp365, Hltf, Xrcc3

Gene set: GOBP_DNA_TEMPLATED_DNA_REPLICATION_MAINTENANCE_OF_FIDELITY
DNA-templated DNA replication maintenance of fidelity
Exact source: GO:0045005
